Organism: Mus musculus
Source: miEAA, miRPathDB GO Biological process mature

microRNAs (6):
- mmu-miR-1306-5p
- mmu-miR-142a-5p
- mmu-miR-186-5p
- mmu-miR-466b-5p
- mmu-miR-466c-5p
- mmu-miR-466o-5p

microRNA set: microtubule polymerization or depolymerization
